Organism: Homo sapiens
Source: Harmonizome dataset HMDB Metabolites of Enzymes
Set type: metabolite
Association: protein-metabolite associations by manual literature curation
Measurement: association by literature curation

Genes (34):
CPT1B LIPE LIPF CPT2 PNLIP LIPA APOE MOGAT2 APOA1 CES1 P4HB MGLL CPT1A PNLIPRP1 PNPLA3 LIPG SLC27A1 CD36 CETP APOC3 APOA4 DGAT2 DGAT1 PNPLA4 LIPC
PNLIPRP2 PLB1 MOGAT3 MTTP CEL LPL APOB APOA5 MOGAT1

Set: TG(20:4(5Z,8Z,11Z,14Z)/20:1(11Z)/20:5(5Z,8Z,11Z,14Z,17Z))
Link: http://www.hmdb.ca/metabolites/HMDB54140
